# embryonic skeletal system morphogenesis

Organism: Homo sapiens
Source: Gene Ontology annotations
Aspect: biological process
Evidence codes: IBA biological aspect of ancestor; IDA direct assay; IEA electronic annotation; IMP mutant phenotype; ISS sequence or structural similarity

The process in which the anatomical structures of the skeleton are generated and organized during the embryonic phase.

Genes annotated directly (5):
- DSCAML1 (DS cell adhesion molecule like 1): involved in, IDA PMID:12051741
- DYNC2I1 (dynein 2 intermediate chain 1): involved in, IMP PMID:23910462
- HOXD3 (homeobox D3): involved in, ISS; IBA
- MEGF8 (multiple EGF like domains 8): involved in, ISS; IEA
- SOX11 (SRY-box transcription factor 11): involved in, ISS; IEA

Genes annotated directly: involved in, IBA (11):
HOXB4, HOXA9, HOXD4, HOXC9, HOXD9, HOXB3, HOXB9, HOXA3, ALX1, HOXA4, HOXC4

Genes annotated directly: involved in, ISS (4):
PDGFRA OSR2 FUZ SIX1

Further genes annotated to more specific terms (20):
MTHFD1L, NOG, LHX1, EIF4A3, TFAP2A, COL2A1, TWIST1, FGFR2, HOXD11, HOXC11, IRX5, CTNNB1, HOXA1, TBX1, TGFBR1, NIPBL, OSR1, MTHFD1, HOXA11, TGFBR2

Identifier: GO:0048704
Synonyms: embryonic skeletal morphogenesis
Parent terms: is a embryonic organ morphogenesis; is a skeletal system morphogenesis; part of embryonic skeletal system development
Child terms with annotated genes: embryonic cranial skeleton morphogenesis (15); embryonic skeletal joint morphogenesis (8)
